Organism: Homo sapiens
Source: Harmonizome dataset HMDB Metabolites of Enzymes
Set type: metabolite
Association: protein-metabolite associations by manual literature curation
Measurement: association by literature curation

Genes (34):
SLC27A1, CPT2, MTTP, CETP, CD36, LIPG, APOE, LIPE, PNLIP, CES1, PNLIPRP2, LIPF, DGAT2, MOGAT3, APOA4, MOGAT2, LIPC, CPT1B, MGLL, LIPA, PNPLA3, APOC3, MOGAT1, APOA5, PLB1,
CEL, APOA1, PNPLA4, DGAT1, PNLIPRP1, LPL, CPT1A, APOB, P4HB

Gene set: TG(20:4(5Z,8Z,11Z,14Z)/18:3(9Z,12Z,15Z)/22:4(7Z,10Z,13Z,16Z))
Link: http://www.hmdb.ca/metabolites/HMDB54267
